Organism: Homo sapiens
Source: Rat Genome Database disease ontology annotations
Evidence codes: EXP inferred from experiment; IDA direct assay; IEP expression pattern

Genes annotated directly (3):
- ACTR3 (actin related protein 3): IDA PMID:25809205
- CYP2A6 (cytochrome P450 family 2 subfamily A member 6): EXP from CTD PMID:8896890
- MIR192 (microRNA 192): IEP PMID:26456596

Disease: opisthorchiasis
A parasitic helminthiasis infectious disease that involves parasitic infection of the liver, pancreas and gall bladder by Opisthorchis viverrini or Opisthorchis felineus. The symptoms include dyspepsia, abdominal pain, diarrhea, constipation, hepatomegaly, cholangitis, cholecystitis, and cholangiocarcinoma.
Identifier: DOID:13768
Synonyms: infection by Opisthorchis; opisthorchiases
Parent terms: is a gallbladder disease; is a pancreas disease; is a liver disease; is a fasciolopsiasis
